Organism: Drosophila melanogaster
Source: FlyEnrichr library GO Biological Process GeneRIF Predicted zscore
Set type: genes predicted for the term from their co-expression with genes already linked to it

Genes (18):
Psn, Cbp80, tgo, HDAC1, Snr1, pzg, HDAC3, hpo, Caf1-55, Hel25E, Bub3, MRG15, Su(var)3-9, lwr, pnut, gammaTub23C, Su(var)205, Ada3

Gene set: Wnt protein secretion (GO:0061355)
